microRNA: hsa-miR-224-5p
Species: Homo sapiens
Database: ENCORI (starBase), predicted sites supported by Argonaute CLIP-seq

Targets (1749):
AAMP, AASDHPPT, ABCD3, ABHD10, ABHD17B, ABHD17C, ABL2, AC011511.4, AC027644.4, AC068831.6, AC069544.1, AC091551.1, AC131160.1, ACER3, ACKR3, ACLY, ACOX1, ACSL1, ACSL3, ACSL4, ACTB, ACTR10, ACTR2, ACTR3, ACVR2B,
ADAM10, ADAM17, ADAM19, ADAMTS19, ADAMTS5, ADAMTS9, ADAR, ADAT1, ADAT2, ADCY9, ADD1, ADD2, ADGRL4, ADRB2, AFF1, AFF3, AFF4, AGFG1, AGO1, AGPAT5, AGRN, AHCTF1, AHNAK2, AHR, AHSG,
AIDA, AJUBA, AK9, AKIRIN1, AL033529.1, AL096711.2, AL135905.2, AL139260.3, AL162417.1, ALDH18A1, ALG1, ALG10B, AMD1, AMMECR1, AMOTL2, AMPD3, ANAPC1, ANK2, ANKH, ANKIB1, ANKRD13C, ANKRD40, ANKRD46, ANKRD49, ANKRD52,
ANKS1A, ANLN, ANO6, ANP32E, AP2M1, APAF1, API5, APLN, APPBP2, AQP1, AQP4, ARCN1, ARF3, ARF6, ARFGEF1, ARFGEF2, ARFGEF3, ARHGAP1, ARHGAP11A, ARHGAP12, ARHGAP28, ARHGAP29, ARHGAP35, ARHGEF10, ARHGEF12,
ARHGEF40, ARHGEF9, ARID4B, ARK2N, ARL10, ARL4C, ARL5B, ARL6IP1, ARL6IP5, ARL6IP6, ARMCX2, ARPC5, ARPIN, ARPP19, ASB1, ASB6, ASPH, ASPM, ASS1, ASXL1, ATAD2B, ATF2, ATF7, ATF7IP, ATG13,
ATG4A, ATG7, ATL2, ATL3, ATMIN, ATP11A, ATP1B1, ATP1B2, ATP1B3, ATP2B4, ATP6V0E1, ATP6V0E2, ATP6V1C1, ATP6V1G1, ATP6V1H, ATP8B1, ATP9A, ATXN2L, ATXN7L3B, AUTS2, AXIN2, AZIN1, B4GALT1, B4GALT5, BAALC,
BACH1, BAG1, BAG3, BAZ1B, BAZ2A, BCAP29, BCAP31, BCAS2, BCAT1, BCL10, BCL2L11, BCL2L2, BCLAF3, BCOR, BECN1, BET1, BID, BLTP1, BLTP3A, BMERB1, BMI1, BMP2, BMP4, BMPR2, BNIP2,
BNIP3L, BOD1L1, BPNT2, BRI3BP, BRPF1, BRPF3, BRWD1, BSDC1, BTBD1, BTBD7, BTG2, C11orf87, C19orf47, C1orf52, C3orf52, C4orf46, C5orf15, C5orf22, CA2, CABLES1, CACNB2, CACNB4, CACUL1, CAD, CALCRL,
CALM1, CALM3, CALU, CAMK2D, CAMSAP3, CAMTA2, CANT1, CAP1, CAPRIN1, CASC3, CASP7, CAST, CAV1, CBFA2T3, CBL, CBX6, CCDC117, CCDC174, CCDC25, CCDC28B, CCDC43, CCDC6, CCN1, CCND1, CCNL2,
CCNT2, CCP110, CCPG1, CD164, CD2AP, CD44, CD59, CD69, CDADC1, CDC25B, CDC27, CDC37, CDC42, CDC42BPA, CDC42EP3, CDC42SE2, CDC50A, CDC73, CDCP1, CDH1, CDH13, CDH5, CDIPT, CDK10, CDK19,
CDK6, CDK9, CDKN1A, CDKN1B, CDKN2AIP, CDR2, CDS2, CDT1, CDV3, CDYL2, CEACAM19, CELSR1, CELSR2, CEMIP2, CENPA, CENPB, CEP192, CEP43, CEP85L, CFAP97, CFD, CGGBP1, CGNL1, CHAC1, CHD1,
CHD2, CHD7, CHERP, CHIC1, CHKA, CHMP2B, CHMP3, CHMP5, CHMP6, CHP1, CHST3, CHSY1, CHURC1, CKAP2, CKAP5, CKS1B, CLASP2, CLDN12, CLDN5, CLIC4, CLSTN1, CLTB, CMTM4, CNIH4, CNKSR3,
CNNM1, CNNM4, CNOT1, CNOT4, CNOT6, CNOT6L, CNST, CNTRL, COL21A1, COL4A1, COL5A1, COL5A2, COL6A1, COL6A3, COL7A1, COMT, COPA, COPG1, COPZ1, COQ10B, COQ7, CORO1C, COX6B1, COX6C, COX7A2,
CPEB2, CPEB3, CPNE3, CPNE8, CPSF6, CPSF7, CREB3L2, CREB5, CREBRF, CREBZF, CRIM1, CRKL, CRTAP, CSNK1A1, CSNK1E, CSRNP3, CSRP1, CSTF2, CTNNB1, CTSK, CTSL, CTSZ, CUL4B, CYB561, CYB561A3,
CYFIP1, CYLD, CYRIB, CYSTM1, DARS2, DBF4, DBN1, DBT, DCAF12, DCAF7, DCBLD1, DCK, DCLRE1B, DCN, DCP1A, DCP2, DDI2, DDX18, DDX28, DDX3X, DDX3Y, DDX42, DDX6, DEGS1, DENND1A,
DENND5B, DENR, DEPDC1, DEPDC1B, DESI2, DHFR, DHX15, DHX33, DHX36, DHX37, DIAPH1, DIRAS2, DIXDC1, DLST, DMAC2L, DMTF1, DNA2, DNAJA1, DNAJB6, DNAJB9, DNAJC16, DNAJC8, DNM1, DNMBP, DOCK1,
DOCK4, DONSON, DORIP1, DOT1L, DPH3, DPM2, DPP8, DPY19L1, DPY19L3, DPYSL2, DPYSL5, DR1, DSG2, DSN1, DSP, DST, DSTN, DSTYK, DTD2, DUSP1, DUSP11, DVL3, DYNC1LI2, DYRK1A, E2F2,
E2F3, E2F7, ECHDC3, ECT2, EDEM1, EDEM3, EDIL3, EEF2K, EFCAB14, EFNA3, EGFR, EGLN2, EGR1, EHF, EID1, EID2B, EIF1AD, EIF1AX, EIF2AK3, EIF4A1, EIF4A2, EIF4E2, EIF4EBP2, EIF4H, EIF5A2,
ELAVL2, ELF1, ELF4, ELK4, ELL2, ELMOD2, ELOVL4, ELOVL5, ELOVL6, EMCN, EMD, ENAH, ENC1, EP300, EP400, EPAS1, EPB41, EPB41L4A, EPB41L5, EPHA2, EPHA3, EPM2AIP1, EPS15, ERAP1, EREG,
ERG28, ERGIC1, ERLIN2, ERO1B, ERRFI1, ESPL1, ETAA1, ETF1, ETNK1, ETS1, ETV3, EXOC2, EXOC8, EYA4, F2RL1, F3, F5, FADS1, FAM107B, FAM120C, FAM135A, FAM13B, FAM168B, FAM171B, FAM174B,
FAM174C, FAM204A, FAM219A, FAM220A, FAM241A, FAM3C, FAM43A, FANCD2, FAR1, FAT1, FBLIM1, FBLN2, FBRS, FBXL3, FBXL5, FBXO10, FBXO3, FBXW11, FBXW2, FEM1B, FERMT2, FGB, FGF1, FGF14, FHIP2A,
FHL2, FKBP14, FLCN, FLI1, FLRT2, FLRT3, FLT1, FNBP1, FNBP1L, FNIP1, FNIP2, FOSL2, FOXK2, FOXN2, FOXO3, FOXP2, FRAT2, FRMD4B, FRMD8, FRS2, FRY, FRYL, FSD1L, FSTL1, FTH1,
FTL, FYCO1, FYTTD1, FZD3, FZD4, FZD5, FZD6, FZD8, FZR1, G3BP2, GAB1, GADD45A, GALNT2, GAR1, GASK1B, GBF1, GCC1, GCC2, GCOM1, GDA, GDI1, GDI2, GGA3, GGNBP2, GHITM,
GIGYF1, GINS3, GJC1, GLCCI1, GLIS3, GLS, GLUD1, GMNN, GNAI1, GNAI3, GNAS, GNG12, GNG13, GNS, GOLIM4, GOLM1, GOLPH3, GOLT1B, GOSR1, GPATCH2L, GPBP1, GPC1, GPD2, GPI, GPM6B,
GPR107, GPR135, GPR180, GPR63, GPT2, GRB14, GREM1, GRK2, GRK3, GRPEL2, GRWD1, GSE1, GSK3B, GSPT2, GSR, GTF2E1, GTF2F1, GTF3C4, GUCY1A1, GXYLT1, H1-0, H2AZ2, H3-3B, H3-5, HADHA,
HAS3, HAT1, HBS1L, HCCS, HDGF, HERPUD2, HHEX, HHIP, HIBADH, HIGD1A, HIPK2, HIPK3, HLA-C, HMBOX1, HMG20A, HMGA2, HMGCR, HMGCS1, HMGN4, HNRNPC, HNRNPF, HNRNPH3, HNRNPU, HNRNPUL1, HOMER1,
HOXA5, HOXA9, HOXB3, HOXD10, HPCAL4, HS2ST1, HSBP1, HSD17B11, HSPA4, HSPG2, HSPH1, HTD2, HYCC2, IBTK, ID3, IFNGR1, IFNGR2, IFT56, IGF1R, IGF2BP1, IGF2R, IGFBP3, IGFBP5, IKBIP, IL6ST,
ILRUN, ING5, INIP, INSIG1, INSIG2, IP6K1, IPO5, IPO7, IPO9, IQGAP1, IRF2BP2, IRF4, IRGQ, IRS2, IRX2, ISLR, ITCH, ITFG1, ITGA3, ITGA4, ITGA6, ITGAV, ITGB8, ITM2A, ITM2B,
ITPRID2, ITPRIPL2, ITSN1, JAG1, JAM3, JMJD1C, JMY, KALRN, KANK1, KANK2, KARS1, KAT2B, KAT6A, KAT7, KBTBD11-OT1, KBTBD8, KCNIP4, KCNJ10, KCTD12, KCTD2, KCTD21, KDELR2, KDM2A, KDM3A, KDM5A,
KDM6A, KDM7A, KDSR, KHNYN, KIAA0319L, KIAA0408, KIAA0513, KIAA0930, KIAA1549, KIAA1549L, KIAA1958, KIF13B, KIF1B, KIF1C, KIF23, KIF3A, KIFBP, KLF10, KLF11, KLF13, KLF16, KLHDC3, KLHL21, KLHL23, KLHL24,
KLHL42, KMT2C, KMT2D, KNL1, KPNA6, KPNB1, KRAS, KRR1, KTN1, L1CAM, L2HGDH, LAMB1, LAMP2, LANCL1, LAPTM4A, LAPTM4B, LARP4, LARP4B, LASP1, LATS1, LBR, LCOR, LCP1, LDB1, LDB2,
LEPROTL1, LGMN, LGR4, LGR5, LIFR, LIMK1, LIN7A, LIN7C, LIPA, LIPG, LMBR1, LMBRD2, LMNB1, LMO2, LMO7, LNPK, LNX2, LONRF2, LPP, LRATD2, LRIF1, LRP6, LRPPRC, LRRC58, LRRC59,
LSM12, LSM14B, LSM8, LTAP1, LTV1, LUC7L2, LUC7L3, LUZP1, LYAR, MACC1, MACF1, MACIR, MACROH2A1, MAD2L1, MAF, MAFF, MAFG, MAGEF1, MAGI1, MAGT1, MAML1, MAN1A2, MAN2A2, MAP1B, MAP3K2,
MAP3K7, MAP4K4, MAP6D1, MAPK1, MAPK14, MAPK1IP1L, MAPK8, MAPKAPK2, MAPRE2, MARCHF5, MARCHF6, MARCKS, MARCKSL1, MARK2, MARS1, MASP1, MAT2A, MBNL1, MBNL3, MBOAT2, MBTD1, MCFD2, MCL1, MCM3, MDK,
MDM2, MECOM, MED1, MED13, MED13L, MED23, MESD, METAP2, MEX3D, MFN1, MGAT4A, MGAT4B, MGST3, MIB1, MIER1, MIER3, MINPP1, MITF, MKI67, MKLN1, MKNK1, MKRN2, MLEC, MLF2, MLPH,
MMD, MMGT1, MMS22L, MNT, MNX1, MOCS2, MOCS3, MON2, MPC2, MPDU1, MPEG1, MPHOSPH6, MPZL2, MREG, MRPL19, MRPL35, MRPL42, MRPS16, MRPS35, MSANTD4, MSL1, MSL2, MSMO1, MSN, MT1E,
MTAP, MTDH, MTMR14, MTMR6, MTNAP1, MTOR, MTPN, MYCBP, MYLIP, MYO1C, MYO5A, MYO6, MYPOP, MYRF, MYT1L, MYZAP, MZT1, NAA15, NAA50, NAMPT, NAP1L1, NAV2, NCEH1, NCOA3, NCOA6,
NDFIP2, NDST1, NDUFA5, NDUFA8, NEBL, NECAP1, NECTIN1, NEDD4, NEDD4L, NEFL, NEK6, NEK7, NEMF, NEMP1, NEMP2, NETO2, NEU3, NF1, NFAT5, NFIA, NFIB, NFIX, NFYB, NHERF1, NHLRC2,
NHSL3, NIN, NIPA1, NISCH, NLRX1, NME1-NME2, NME2, NOAZFP, NOM1, NOTCH2, NPC1, NPNT, NPPA, NPR3, NPTN, NPY1R, NR4A1, NR4A3, NR5A2, NRAS, NRP2, NRXN3, NT5C2, NT5DC3, NT5E,
NUAK1, NUDT19, NUDT21, NUDT3, NUFIP2, NUP133, NUP153, NUP155, NUP50, NUP58, NUP62, NXPE3, ODF2, ODF2L, OGA, ONECUT1, ONECUT2, ORC4, ORMDL1, OSBP, OSBPL11, OSBPL8, OTUD3, OTUD4, OXCT1,
OXR1, PABIR2, PAFAH1B1, PAG1, PAIP2B, PAK2, PALLD, PALM2AKAP2, PALS1, PAPOLA, PAPSS2, PAQR8, PARD6B, PARD6G, PARP12, PAX9, PBRM1, PBX3, PCDH1, PCDHGA1, PCDHGA10, PCDHGA11, PCDHGA12, PCDHGA2, PCDHGA3,
PCDHGA4, PCDHGA5, PCDHGA6, PCDHGA7, PCDHGA8, PCDHGA9, PCDHGB1, PCDHGB2, PCDHGB3, PCDHGB4, PCDHGB5, PCDHGB6, PCDHGB7, PCDHGC3, PCDHGC4, PCDHGC5, PCGF3, PCMTD2, PCNX1, PCNX4, PDCD2, PDCD7, PDCL, PDE3A, PDE4B,
PDE4D, PDE4DIP, PDE8A, PDIK1L, PDP1, PDPN, PDPR, PDZD2, PEAK1, PEBP1, PEDS1, PEG10, PER2, PFKFB3, PFKM, PGAP1, PGRMC1, PHC3, PHF14, PHF20, PHF6, PHLDA1, PHLDB2, PHLPP1, PI4K2B,
PIGO, PIK3C2A, PIK3CA, PIK3CB, PIK3IP1, PIK3R3, PIKFYVE, PIM3, PIP4K2A, PITPNA, PJA2, PKDCC, PKN2, PKP4, PLAAT3, PLAG1, PLAGL2, PLCB2, PLCD3, PLCG1, PLD1, PLEKHA1, PLEKHA3, PLEKHB2, PLOD1,
PLOD2, PLPP3, PLXNA2, PMP22, PNMA2, PNPLA6, PODXL, POGK, POGZ, POLQ, POLR1D, POLR1F, POLR2D, POLR2M, POMT2, POU2AF1, POU2F1, POU3F2, PPARD, PPAT, PPFIBP1, PPIL4, PPIP5K2, PPM1B, PPP1R15B,
PPP1R2, PPP1R3B, PPP1R3C, PPP1R8, PPP1R9B, PPP2R1B, PPP2R2A, PPP2R5A, PPP2R5C, PPP3CA, PPP4R1, PPP4R3A, PPP6C, PRC1, PRDM1, PRDM4, PRDX3, PRELID1, PRICKLE2, PRKAA1, PRKAB2, PRKAR2B, PRKCD, PRKCSH, PRKD3,
PRLR, PROSER1, PROX1, PRPF40A, PRPS2, PRR5L, PRRG1, PRRX1, PRSS12, PSAP, PSAT1, PSMD3, PSME3, PSPC1, PTAR1, PTBP3, PTCD3, PTEN, PTGES3, PTGFRN, PTMA, PTN, PTP4A1, PTP4A2, PTPN1,
PTPN11, PTPN22, PTPRB, PTPRF, PTTG1IP, PTX3, PUDP, PUM2, PURA, PURB, PVR, QKI, QPRT, QSER1, R3HDM1, RAB10, RAB11FIP1, RAB12, RAB1A, RAB1B, RAB21, RAB22A, RAB34, RAB3B, RAB3C,
RAB40C, RAB4B-EGLN2, RAB5A, RAB6A, RABGAP1, RABGEF1, RAC1, RAD23B, RAD51, RADX, RALA, RALB, RALGDS, RALGPS2, RAMAC, RANBP9, RAP1A, RAP1GAP2, RAP2C, RAPGEF5, RAPH1, RASA2, RASD1, RASSF5, RASSF8,
RAVER1, RBAK, RBBP4, RBBP5, RBFOX1, RBM17, RBM18, RBM27, RBM3, RBM38, RBM39, RBM4B, RBM5, RBPJ, RBX1, RC3H1, RC3H2, RCBTB1, RCN1, RDH10, RDX, RECK, REPS1, REPS2, RERE,
RETSAT, RFWD3, RFX7, RGCC, RGP1, RGS1, RGS4, RGS5, RHBDD1, RHOB, RHOBTB3, RHOQ, RIF1, RIMOC1, RIMS4, RIOK3, RLF, RMI2, RNASEL, RNF11, RNF111, RNF13, RNF138, RNF141, RNF144B,
RNF145, RNF149, RNF152, RNF213, RNF26, RNF38, RNMT, RO60, ROCK1, RORA, RPA1, RPA2, RPIA, RPL13, RPL15, RPL22, RPL28, RPP14, RPRD1A, RPS10-NUDT3, RPS27A, RPS6KA3, RRAGC, RREB1, RRM2,
RRP1B, RSAD2, RSF1, RSRC2, RTCA, RTL10, RTL6, RTN4, RUBCN, RUNX1, RYBP, S100B, S1PR1, SACK1D, SAMD12, SAR1A, SASH1, SATB2, SAXO6, SC5D, SCAF11, SCAF8, SCAMP3, SCD, SCML2,
SCOC, SCRN1, SDC4, SEC16A, SEC24A, SEC61A1, SEH1L, SELENOI, SEMA3C, SENP2, SENP3-EIF4A1, SENP6, SEPHS2, SEPTIN10, SEPTIN11, SEPTIN2, SEPTIN3, SERBP1, SERP1, SERPINE1, SERTAD2, SESN3, SETD7, SETX, SF3A3,
SGCB, SGMS1, SGPL1, SGTA, SGTB, SH3BP2, SH3GL3, SH3GLB1, SH3PXD2B, SH3TC2, SHC1, SHOC2, SHROOM2, SHTN1, SIAH1, SIAH2, SIK1, SIKE1, SIM1, SLC11A2, SLC12A4, SLC12A5, SLC16A1, SLC16A3, SLC17A5,
SLC19A1, SLC19A2, SLC20A1, SLC22A15, SLC23A2, SLC25A24, SLC25A36, SLC27A1, SLC29A1, SLC2A10, SLC2A3, SLC35G1, SLC37A3, SLC37A4, SLC38A1, SLC38A2, SLC39A10, SLC39A14, SLC41A1, SLC44A1, SLC46A3, SLC49A4, SLC4A7, SLC5A3, SLC6A14,
SLC6A15, SLC7A1, SLC7A11, SLC7A2, SLC7A6, SLFN11, SLK, SLMAP, SLTM, SMAD2, SMAD4, SMAD5, SMARCA5, SMARCAD1, SMARCD1, SMC4, SMIM15, SMIM3, SMIM30, SMS, SMURF1, SMURF2, SNAPC3, SNAPIN, SNIP1,
SNRNP27, SNRPB2, SNTB1, SNX1, SNX16, SNX27, SNX4, SNX9, SOCS4, SOD1, SORBS2, SORT1, SOX5, SOX7, SP1, SPARCL1, SPAST, SPATA2, SPCS3, SPEN, SPIN1, SPIRE1, SPOP, SPOPL, SPPL3,
SPRING1, SPRY2, SPTBN1, SPTSSB, SPTY2D1, SREBF2, SREK1, SREK1IP1, SRF, SRGAP1, SRP9, SRPK2, SRSF12, SRSF2, SRSF6, SSH2, SSR1, SSR3, ST13, STARD4, STAU1, STEAP2, STIMATE, STK10, STK35,
STK38, STK4, STMN1, STMP1, STOM, STX16, STX3, STX6, STXBP5, STXBP5L, SUB1, SUCO, SUMO1, SUMO3, SUPT16H, SUSD1, SUSD6, SUZ12, SV2A, SYNE3, SYNM, SYNRG, SZRD1, TACC1, TADA2B,
TAF1D, TANC2, TANK, TAOK1, TASOR, TBC1D4, TBL1XR1, TBX3, TCEA1, TCERG1, TCF4, TEAD1, TEAD2, TENT4A, TENT4B, TENT5C, TES, TET3, TEX2, TEX261, TFF1, TFG, TFRC, TGFBR1, TGFBR2,
TGOLN2, THOC7, THRA, THUMPD1, TICRR, TIMM10B, TK2, TLE4, TM2D2, TM2D3, TM9SF3, TM9SF4, TMBIM1, TMC5, TMC7, TMED10, TMED2, TMED3, TMED7, TMEM106B, TMEM109, TMEM132B, TMEM164, TMEM167A, TMEM168,
TMEM170A, TMEM18, TMEM181, TMEM184B, TMEM230, TMEM245, TMEM248, TMEM268, TMEM35A, TMEM64, TMEM65, TMEM97, TMEM9B, TMF1, TMOD2, TMTC3, TMX1, TMX3, TNFRSF11B, TNFRSF12A, TNFRSF21, TNKS2, TNPO1, TNRC6A, TNRC6B,
TNS1, TNS3, TOMM20, TOP2A, TP53INP1, TP53RK, TPD52, TPD52L2, TPM1, TPM3, TRAK2, TRAM2, TRAPPC2, TRAPPC4, TRAPPC8, TRIB1, TRIB2, TRIM2, TRIM23, TRIM37, TRIP6, TRIR, TRNP1, TRPM7, TRUB1,
TSC22D2, TSN, TSPAN12, TSPAN13, TSPYL1, TST, TTC19, TTC3, TTL, TTYH3, TUB, TUFT1, TULP4, TUSC2, TUSC3, TWF1, TXNDC15, TXNIP, TYW5, U2SURP, UBE2D1, UBE2D3, UBE2G1, UBE2G2, UBE2I,
UBE2K, UBE2Q1, UBE2R2, UBE2W, UBN2, UBQLN1, UBQLN2, UBR1, UBR4, UBR7, UBXN4, UFM1, ULK1, UNC119B, USO1, USP14, USP16, USP24, USP3, USP32, USP37, USP53, USP6, USP6NL, VAMP3,
VBP1, VCF1, VCPIP1, VEGFB, VEZF1, VGLL3, VHL, VIRMA, VPS13A, VSNL1, VTI1B, VWF, WASF1, WBP1L, WBP2, WDFY1, WDFY3, WDR26, WDR37, WDR43, WDR73, WDR82, WEE1, WNK1, WSB1,
WSB2, XIAP, XPO1, XPO4, XPO5, YIPF6, YME1L1, YOD1, YTHDF2, ZBED1, ZBTB10, ZBTB18, ZBTB20, ZBTB26, ZBTB33, ZBTB34, ZBTB38, ZBTB41, ZBTB43, ZBTB8A, ZC3H12C, ZC3H14, ZC3H15, ZC3HAV1L, ZCCHC14,
ZCCHC18, ZDHHC20, ZDHHC7, ZFAND3, ZFAND5, ZFHX3, ZFHX4, ZFP36L1, ZFP91, ZFR, ZFX, ZKSCAN1, ZKSCAN5, ZMAT2, ZMIZ1, ZMPSTE24, ZMYM3, ZMYM4, ZNF106, ZNF12, ZNF134, ZNF148, ZNF18, ZNF200, ZNF207,
ZNF24, ZNF264, ZNF282, ZNF333, ZNF451, ZNF460, ZNF501, ZNF503, ZNF516, ZNF529, ZNF562, ZNF585A, ZNF614, ZNF618, ZNF652, ZNF655, ZNF664, ZNF711, ZNF738, ZNF823, ZNF91, ZSCAN32, ZSWIM5, ZYG11B
